# UDP-galactose transmembrane transporter activity

Organism: Nakaseomyces glabratus CBS 138
Source: Gene Ontology annotations
Aspect: molecular function
Evidence codes: IEA electronic annotation

Enables the transfer of a UDP-galactose from one side of a membrane to the other. UDP-galactose is a substance composed of galactose in glycosidic linkage with uridine diphosphate.

Genes annotated directly (1):
- CAGL0H00847g: enables, IEA

Identifier: GO:0005459
Parent terms: is a pyrimidine nucleotide-sugar transmembrane transporter activity
